# carboxyl- or carbamoyltransferase activity

Organism: Danio rerio
Source: Gene Ontology annotations
Aspect: molecular function
Evidence codes: IEA electronic annotation

Catalysis of the transfer of a carboxyl- or carbamoyl group from one compound (donor) to another (acceptor).

Genes annotated directly (2):
- otc (ornithine transcarbamylase): enables, IEA
- cad (carbamoyl-phosphate synthetase 2, aspartate transcarbamylase, and dihydroorotase): enables, IEA

Identifier: GO:0016743
Synonyms: carboxyl- and carbamoyltransferase activity
Parent terms: is a transferase activity, transferring one-carbon groups
Child terms with annotated genes: aspartate carbamoyltransferase activity (1); ornithine carbamoyltransferase activity (1)
